# Dbp (D site albumin promoter binding protein)

Organism: Mus musculus
Source: TFLink, small- and large-scale evidence

Targets (3):
- Arnt (aryl hydrocarbon receptor nuclear translocator)
- Bik (BCL2-interacting killer)
- Per1 (period circadian clock 1)
